Organism: Homo sapiens
Source: ChEA3 tissue library, breast
Content: genes co-expressed with the factor in samples of this tissue

Co-expressed genes (300):
CDCA5, TCF19, MCM3, SUV39H1, FEN1, KIFC1, ASF1B, TK1, FANCG, ZWINT, MYBL2, CAMK2N2, ESPL1, TROAP, PKMYT1, CDCA8, RAD54L, RFC2, FOXM1, UHRF1, KLHDC3, POC1A, TUBG1, KIF2C, KIF4A,
CHAF1A, CDC45, POLD2, MCM2, RNASEH2A, BANF1, RFC4, CFL1, UBE2C, CDK2, PSMC3IP, PCNA, NCAPD3, CENPO, PLK1, TPX2, DNAJC9, CDC25A, NCAPH, APEX2, CCNF, SAPCD2, C11orf98, RNF26, SPINDOC,
PFDN6, SSRP1, NUP85, TIMELESS, CENPU, INCENP, PHF19, DTYMK, ZMYND19, TIGD3, PSMC3, DYNC2I2, FASTKD4, MTFP1, PRPF19, UNG, SPAG5, KIF18B, AURKB, CHCHD2, BCL2L12, ZBTB12, NSD2, SAE1, SNRPB,
SNRPC, PPP1CA, LMNB1, FOXRED1, DSN1, CDCA3, PRC1, ALYREF, TEDC2, H2AZ2, NCAPG2, GINS2, MCM7, WDR5, FKBPL, MCM6, CKS1B, HMBS, DNMT1, STRA13, MCM4, PSRC1, RRP36, TIMM17B, MASTL,
EIF6, TYMS, FIBP, RRM2, GSS, MRM2, WDR62, TRAIP, SAC3D1, CDC20, CCDC137, TACC3, FARSA, POLD1, LMNB2, LIG1, NELFE, CDCA4, CDT1, BIRC5, SRSF9, POLE2, FANCA, TUBA1B, PPP2R5D,
CSTF2, TEAD4, TMEM109, ENTR1, SLC37A4, SSNA1, SLBP, HJURP, EXOSC5, CDK1, SACK1D, PRADC1, PAFAH1B3, HDAC1, PPM1G, URM1, H2AX, GTSE1, TOMM34, RMI2, STIP1, DHRS13, PPIH, GGCT, KIF22,
WDR46, PIMREG, ACOT8, RACGAP1, LRR1, MTX1, TMEM106C, DTL, PACSIN1, CCDC86, NUSAP1, TRMT61A, PDXP, MAPRE1, DHFR, AURKA, CCHCR1, RUVBL2, ZNF511, MRPL12, SLC29A2, HSD17B10, CCNB2, CEP55, GMNN,
ARMC6, MRPL49, TMPO, HMGN2, BUB1, RAB1B, TTI1, CENPN, CDKN3, OIP5, UCK1, AIP, E2F8, BYSL, HYLS1, RRM1, USP39, MIS18A, DNAAF5, DNMT3B, RTL8B, ADISSP, ZNF367, CENPA, GPR137,
TUBA1C, KIF11, CSPG5, KNSTRN, CCNB1, HASPIN, SF3B2, TUBB, PRIM1, KIF20A, CCNA2, MRPS18A, FANCI, RITA1, POLE3, GET3, BABAM1, C9orf40, ERCC6L, CIT, CENPM, WRNIP1, SKA3, SAMD1, LSM2,
RECQL4, TOMM40, MRPS16, PUF60, COA4, LRRC20, ADRM1, PAQR4, DDX49, HINT2, NEMP1, KIF23, RPP25, WDHD1, CORO1B, PPIL1, SLC25A10, POLA1, PA2G4, PPP5C, CEP85, FN3KRP, LAGE3, PSMG3, DONSON,
NR2C2AP, FADD, TOMM6, COX8A, KIF15, NCAPG, DCPS, GPRIN1, MRPS34, NDUFB11, DLGAP5, U2AF2, NABP2, UBE2M, AAR2, CDC25C, MCRS1, MRPS26, TUFM, MTCH1, PSMD2, CDK2AP2, PPP1R14B, UBR7, NDC80,
CDK4, RUMY2, E2F2, H2AZ1, IRAK1, PACSIN3, BCL2L1, DOLPP1, UBL4A, PRELID1, MELK, ELP6, CYC1, REXO4, COMMD5, MCM5, FZD2, PLK4, APOBEC3B, ZDHHC12, AHCY, RCC1, SMC2, PXMP2, RPIA

Transcription factor: E2F1 (E2F transcription factor 1)
